Organism: Homo sapiens
Source: Enrichr library Rummagene transcription factors
Set type: gene sets mined from supplementary tables of open-access papers
Resource: https://rummagene.com/

Genes (212):
AAK1, ABLIM1, ACSF3, ADAM28, ADGRL1, ADORA2A, AEN, AFF1, AGPAT2, AHDC1, ANK1, ANKS1A, APBB1IP, AQP1, ARHGAP26, ARID3A, ASAP1, ATP10A, ATP11B, ATR, B3GNT8, BCAR3, BCOR, CABLES1, CAPG,
CARD11, CBFA2T3, CBX2, CBX4, CCDC33, CCND1, CD34, CD59, CD79A, CDCP1, CEBPE, CFD, CHCHD6, CHD7, CLDN15, CLEC4A, CLNK, CRHBP, CSF3R, CTBP2, CTSZ, CYTH1, CYTIP, DDAH2, DEDD2,
DENND3, DMTN, DNAJC17, DOCK3, DUSP5, E2F3, EPSTI1, ERI3, ESAM, ETS1, ETV6, EXOC2, FBXL18, FBXW11, FCHO1, FIBCD1, FLT3, FNBP1, FOXD2, FRMD4B, GALNT18, GALNT2, GAPT, GAS7, GCFC2,
GCSAM, GIMAP7, GPSM1, GPX2, GRAMD4, GRK6, GRM7, HDAC4, HDAC7, HOXA10, HSH2D, IFFO2, IFT38, IKZF2, IL6R, INPP5A, IQSEC2, ISCU, ITGB2, ITM2C, ITPKB, JARID2, KCNAB2, KCNK9, KCNQ1,
KDM4B, KIAA0513, KLHL26, LAG3, LCK, LCOR, LFNG, LGALS9, LGALS9B, LGALS9C, LINGO3, LMAN2, LPIN1, LRIG1, LRP5, LY6K, LYSMD2, MAFK, MAP2K1, MCC, MCF2L, METTL22, MFAP4, MROH6, MSI2,
NAP1L4, NEK7, NHSL1, NME7, NOL4L, NOTCH1, NPR3, PACS2, PDE4B, PDLIM2, PDZRN4, PFDN1, PFKFB4, PIEZO2, PLD4, POLQ, PPFIBP2, PRDM8, PRKAR1B, PROSER2, PRR5L, PRRT1, PSAT1, PSTPIP2, PTK2,
PTPRCAP, PWWP2B, RAC1, RAI1, RARB, RASA3, RCBTB2, RERE, RGL2, RPH3AL, RPS6KA1, RPTOR, SAMD14, SEMA6A, SH2D7, SH3TC1, SIK3, SLC20A2, SLC35F2, SLC43A1, SLC66A1, SLC75A1, SMAD7, SOAT2, SPTBN1,
SUSD6, SYMPK, SYNJ2, SYNPR, TANC1, TAP1, TBC1D16, TCF15, TFR2, TGFA, TLCD3A, TLK1, TM2D3, TMC8, TNFRSF13C, TNFRSF1A, TNFSF4, TNRC18, TNS3, TOP1MT, TOR4A, TRABD, TRAF3, TRAM2, TRIM39,
TRIM47, UBXN11, UNC5B, UROS, VAMP5, WDTC1, WIPI2, WNT5B, WWC1, XXYLT1, ZHX2, ZNFX1

Gene list: PMC6293073-LSA-2018-00153 TableS1.xlsx-A KD Tr 1 3 DNAm-Unnamed 1 AR
Study: PMC6293073
